Compound: PD135174
Species: Homo sapiens
Database: Probes & Drugs

Targets (5):
- BLK (BLK proto-oncogene, Src family tyrosine kinase): covalent; biochemical pActivity 7.08
- BMX (BMX non-receptor tyrosine kinase): covalent; biochemical pActivity 7.74
- BTK (Bruton tyrosine kinase): covalent; biochemical pActivity 7.97
- JAK3 (Janus kinase 3): covalent
- MTOR (mechanistic target of rapamycin kinase): biochemical pActivity 6.27
